# intracellular zinc ion homeostasis

Organism: Xenopus tropicalis
Source: Gene Ontology annotations
Aspect: biological process
Evidence codes: IBA biological aspect of ancestor; IEA electronic annotation; ISS sequence or structural similarity

A homeostatic process involved in the maintenance of a steady state level of zinc ions within a cell.

Genes annotated directly (6):
- atp13a2 (ATPase cation transporting 13A2): acts upstream of or within, IEA
- slc30a5 (solute carrier family 30 (zinc transporter), member 5): acts upstream of or within, IEA | involved in, IBA
- slc30a7 (solute carrier family 30 (zinc transporter), member 7): acts upstream of or within, IEA | involved in, IBA
- slc39a14 (solute carrier family 39 (zinc transporter), member 14): acts upstream of or within, ISS
- slc39a9 (solute carrier family 39 member 9): acts upstream of or within, ISS
- zng1b (Zn regulated GTPase metalloprotein activator 1B): acts upstream of or within, IEA

Genes annotated directly: involved in, IBA (6):
- slc30a1 (solute carrier family 30 member 1)
- slc30a9 (solute carrier family 30 (zinc transporter), member 9)
- LOC101730999 (probable zinc transporter protein DDB_G0282067)
- slc30a10 (solute carrier family 30 member 10)
- slc39a7 (solute carrier family 39 member 7)
- slc39a13 (solute carrier family 39 (zinc transporter), member 13)

Identifier: GO:0006882
Synonyms: cellular zinc ion homeostasis
Parent terms: is a intracellular monoatomic cation homeostasis; is a inorganic ion homeostasis
